# positive regulation of mRNA splicing, via spliceosome

Organism: Nakaseomyces glabratus CBS 138
Source: Gene Ontology annotations
Aspect: biological process
Evidence codes: IEA electronic annotation

Any process that activates or increases the rate or extent of mRNA splicing via a spliceosomal mechanism.

Genes annotated directly (1):
- SKY1 (serine/threonine protein kinase SKY1): acts upstream of or within, IEA

Identifier: GO:0048026
Synonyms: positive regulation of nuclear mRNA splicing, via spliceosome; up regulation of nuclear mRNA splicing, via spliceosome; up-regulation of nuclear mRNA splicing, via spliceosome; upregulation of nuclear mRNA splicing, via spliceosome
Parent terms: is a positive regulation of RNA splicing; is a regulation of mRNA splicing, via spliceosome; is a positive regulation of mRNA processing
Regulates: positively regulates mRNA splicing, via spliceosome
